Structure: AWC-ON
Species: Caenorhabditis elegans
Database: Alliance of Genome Resources curated wild-type expression
Description: one of the two AWC neurons, stochastically determined, in which the str-2 promoter is active
Identifier: WBbt:0005832
Parent terms: is a AWC

Genes expressed here (34):
- sox-2 (HMG box domain-containing protein;Transcription factor sox-2): (Nematoda Life Stage, expression assay) PMID:31767767
- srt-7 (Serpentine Receptor, class T): (Nematoda Life Stage, in situ reporter) PMID:29293491
- ceh-36 (Homeobox protein ceh-36): (L4 larva Ce, in situ reporter) PMID:32814896
- ceh-21 (Homeobox protein ceh-21): (L4 larva Ce, in situ reporter) PMID:32814896
- ceh-74 (Homeobox domain-containing protein): (L4 larva Ce, in situ reporter) PMID:32814896
- ceh-54 (Homeobox domain-containing protein): (L4 larva Ce, in situ reporter) PMID:32814896
- ceh-30 (Homeobox protein ceh-30): (L4 larva Ce, in situ reporter) PMID:32814896
- ceh-58 (Homeobox domain-containing protein): (L4 larva Ce, expression assay) PMID:32814896
- dsc-1 (Homeobox protein dsc-1): (L4 larva Ce, in situ reporter) PMID:32814896
- srt-28 (G protein-coupled receptor;Serpentine Receptor, class T): (Nematoda Life Stage, in situ reporter) PMID:20713521
- ceh-100 (Homeobox domain-containing protein): (L4 larva Ce, expression assay) PMID:32814896
- ceh-82 (Homeobox domain-containing protein): (L4 larva Ce, in situ reporter) PMID:32814896
- lin-41 (Protein lin-41): (Nematoda Life Stage, expression assay) PMID:35622497
- ceh-79 (Homeobox domain-containing protein): (L4 larva Ce, in situ reporter) PMID:32814896
- slo-1 (BK channel;Calcium-activated potassium channel slo-1): (Nematoda Life Stage, in situ reporter) PMID:26771544
- ceh-18 (Homeobox protein ceh-18;POU domain protein): (L4 larva Ce, in situ reporter) PMID:32814896
- ceh-44 (Homeobox protein cut-like ceh-44): (L4 larva Ce, expression assay) PMID:32814896
- ceh-38 (Homeobox protein ceh-38;One cut domain family member): (L4 larva Ce, in situ reporter) PMID:32814896
- ceh-88 (Homeobox domain-containing protein): (L4 larva Ce, in situ reporter) PMID:32814896
- srt-29 (Serpentine Receptor, class T): (Nematoda Life Stage, in situ reporter) PMID:20713521
- zag-1 (Zinc finger E-box-binding homeobox protein zag-1): (L4 larva Ce, in situ reporter) PMID:32814896
- mls-2 (Homeobox protein mls-2): (bean embryo Ce, expression assay) PMID:35224463
- nsy-7 (Transcription factor nsy-7): (Nematoda Life Stage, in situ reporter) PMID:31767767; (L4 larva Ce, in situ reporter) PMID:32814896
- slo-2 (RCK N-terminal domain-containing protein): (Nematoda Life Stage, in situ reporter) PMID:26771544
- srt-26 (pseudo): (Nematoda Life Stage, in situ reporter) PMID:20713521
- str-2 (Serpentine receptor class r-10): (Nematoda Life Stage, in situ reporter) PMID:33378642; (Nematoda Life Stage, in situ reporter) PMID:26771544
- ceh-89 (Homeodomain-only protein): (L4 larva Ce, expression assay) PMID:32814896
- imb-2 (Importin N-terminal domain-containing protein): (Nematoda Life Stage, expression assay) PMID:31767767; (Nematoda Life Stage, in situ reporter) PMID:31767767
- ceh-39 (Homeobox protein ceh-39): (L4 larva Ce, in situ reporter) PMID:32814896
- mir-71 (ncRNA): (Nematoda Life Stage, in situ reporter) PMID:22876200
- dmd-9 (DM domain-containing protein): (L4 larva Ce, expression assay) PMID:36454093
- ceh-23 (Homeobox protein ceh-23): (L4 larva Ce, expression assay) PMID:32814896
- ceh-48 (One cut domain family member): (L4 larva Ce, in situ reporter) PMID:32814896
- ceh-41 (Homeobox domain-containing protein): (L4 larva Ce, in situ reporter) PMID:32814896
